Organism: Mus musculus
Source: Gene Ontology annotations
Aspect: biological process
Evidence codes: IBA biological aspect of ancestor; IDA direct assay; IEA electronic annotation; IMP mutant phenotype; ISO sequence orthology; ISS sequence or structural similarity

Genes annotated directly (21):
- Aars1 (alanyl-tRNA synthetase 1): acts upstream of or within, IMP PMID:16906134 | involved in, IDA PMID:25422440; IMP PMID:29769718
- Ankrd16 (ankyrin repeat domain 16): involved in, IDA PMID:29769718
- Dtwd1 (DTW domain containing 1): involved in, ISS; IBA; IEA; ISO
- Dtwd2 (DTW domain containing 2): involved in, ISS; IEA; ISO
- Elp5 (elongator acetyltransferase complex subunit 5): involved in, IBA
- Mettl1: involved in, IEA; ISS; ISO
- Mettl6 (methyltransferase 6, methylcytidine): involved in, IEA; ISO
- Nsun6 (NOL1/NOP2/Sun domain family member 6): involved in, IEA; ISO
- Osgep (O-sialoglycoprotein endopeptidase): acts upstream of or within, ISO | involved in, ISO
- Qng1 (Q-nucleotide N-glycosylase 1): involved in, IBA
- Qtgal (queuosine-tRNA galactosyltransferase): involved in, ISS; ISO; IEA
- Qtman (queuosine-tRNA mannosyltransferase): involved in, ISS; IBA; ISO
- Qtrt1 (queuine tRNA-ribosyltransferase catalytic subunit 1): acts upstream of or within, ISO | involved in, IEA
- Qtrt2 (queuine tRNA-ribosyltransferase accessory subunit 2): acts upstream of or within, ISO | involved in, IEA
- Sars1 (seryl-tRNA synthetase 1): acts upstream of or within, ISO | involved in, IEA; ISO
- Thg1l (tRNA-histidine guanylyltransferase 1-like (S. cerevisiae)): involved in, IEA; ISS
- Thumpd1 (THUMP domain containing 1): involved in, IEA; IBA
- Trdmt1: involved in, IEA; ISO
- Trit1: involved in, IDA PMID:23289710; IBA; IEA; ISO
- Trub1 (TruB pseudouridine (psi) synthase family member 1): involved in, ISS; IBA; IEA; ISO
- Wdr4 (WD repeat domain 4): involved in, ISS; IBA; ISO

Genes annotated directly: involved in, IEA (5):
- Cdk5rap1 (CDK5 regulatory subunit associated protein 1)
- Cdkal1 (CDK5 regulatory subunit associated protein 1-like 1)
- Gtpbp3 (GTP binding protein 3)
- Trmt9b
- Tyw2

Further genes annotated to more specific terms (70):
Adat2, Adat3, Akt1, Alkbh1, Alkbh8, Bcdin3d, Ctu1, Ctu2, Dalrd3, Dph3, Dus1l, Dus2, Dus3l, Dus4l, Elp1, Elp2, Elp3, Elp4, Elp6, Ftsj1, Gon7, Hsd17b10, Kti12, Lcmt2, Mettl2,
Mettl8, Mocs3, Mpst, Mtfmt, Mto1, Nat10, Nsun2, Nsun3, Nsun4, Osgepl1, Pus1, Pus10, Pus3, Pus7, Pusl1, Rpusd1, Rpusd2, Rpusd4, Sepsecs, Slc35f2, Tarbp1, Thada, Thumpd2, Thumpd3, Tprkb,
Trmo, Trmt1, Trmt10a, Trmt10b, Trmt10c, Trmt112, Trmt13, Trmt1l, Trmt44, Trmt5, Trmt6, Trmt61a, Trmu, Trub2, Tyw1, Tyw3, Tyw5, Urm1, Wdr6, Yrdc

GO term: tRNA modification
The covalent alteration of one or more nucleotides within a tRNA molecule to produce a tRNA molecule with a sequence that differs from that coded genetically.
Identifier: GO:0006400
Parent terms: is a tRNA processing; is a RNA modification
Child terms with annotated genes: tRNA wobble base modification (32); tRNA dihydrouridine synthesis (4); tRNA threonylcarbamoyladenosine modification (5); charged-tRNA amino acid modification (2); tRNA methylation (39); tRNA pseudouridine synthesis (10); wybutosine biosynthetic process (5); tRNA thio-modification (6); tRNA methylthiolation (2); tRNA acetylation (1); mitochondrial tRNA modification (11); regulation of translational initiation by tRNA modification (1)
